# Cholesterol biosynthesis pathway in hepatocytes

Organism: Homo sapiens
Source: Harmonizome dataset WikiPathways Pathways 2024
Set type: pathway
Association: protein-pathway associations from curated pathways
Measurement: association by literature curation

Genes (43):
ABCA1, ABCG1, ACAT2, ACOT1, ACOT2, ACSL1, ACSL3, CH25H, CYP27A1, CYP46A1, CYP51A1, CYP7A1, DHCR24, EBP, ELOVL2, ELOVL3, ELOVL4, ELOVL5, FADS2, FDFT1, FDPS, GGPS1, HMGCR, HMGCS1, HMGCS2,
HSD17B7, IDI1, IDI2, LBR, LSS, MSMO1, MVD, MVK, MYLIP, NR1H2, NR1H3, NSDHL, PLPP6, PMVK, SC5D, SCD, SREBF1, TM7SF2

Link: https://www.wikipathways.org/pathways/WP5329.html
